Organism: Homo sapiens
Source: Harmonizome dataset Reactome Pathways
Set type: pathway
Association: protein-pathway associations from curated pathways
Measurement: association by literature curation

Genes (89):
ACSM1 ACSM2A ACSM2B ACSM4 ACSM5 AHCY BPNT1 CNDP2 COMT CYP1A2 GCLC GCLM GGCT GGT1 GGT2P GGT3P GGT5 GGT6 GGT7 GLYAT GLYATL1 GLYATL2 GSS GSTA1 GSTA2
GSTA3 GSTA4 GSTA5 GSTM1 GSTM2 GSTM3 GSTM4 GSTM5 GSTO1 GSTO2 GSTP1 GSTT1 GSTT2 GSTT2B GSTZ1 HPGDS MAT1A MAT2A MAT2B MGST1 MGST2 MGST3 MTR MTRR NAT1
NAT2 NNMT OPLAH PAPSS1 PAPSS2 SLC26A1 SLC26A2 SLC35B2 SLC35B3 SLC35D1 SULT1A1 SULT1A2 SULT1A3 SULT1B1 SULT1C2 SULT1C4 SULT1E1 SULT2A1 SULT2B1 SULT4A1 TPMT UGDH UGP2 UGT1A1 UGT1A3
UGT1A4 UGT1A5 UGT1A6 UGT1A7 UGT1A8 UGT1A9 UGT2A1 UGT2B10 UGT2B11 UGT2B15 UGT2B17 UGT2B28 UGT2B4 UGT2B7

Gene set: Defective TPMT causes Thiopurine S-methyltransferase deficiency (TPMT deficiency)
